Organism: Homo sapiens
Source: miEAA, GO Annotations indirect mature

microRNAs (26):
hsa-miR-1226-5p, hsa-miR-1277-5p, hsa-miR-153-5p, hsa-miR-190a-3p, hsa-miR-223-3p, hsa-miR-324-5p, hsa-miR-329-3p, hsa-miR-362-3p, hsa-miR-3941, hsa-miR-4423-3p, hsa-miR-4536-3p, hsa-miR-455-3p, hsa-miR-4639-3p, hsa-miR-4789-5p, hsa-miR-5011-5p, hsa-miR-526b-5p, hsa-miR-603, hsa-miR-6507-3p, hsa-miR-6734-5p, hsa-miR-6758-3p, hsa-miR-6767-3p, hsa-miR-6777-3p, hsa-miR-6804-5p, hsa-miR-6834-5p, hsa-miR-8485,
hsa-miR-935

microRNA set: tRNA wobble base cytosine methylation (GO:0002127)
